# RALGAPA2

Organism: Homo sapiens
Source: miEAA, miRTarBase mature

microRNAs (14):
- hsa-miR-939-5p
- hsa-let-7c-5p
- hsa-miR-576-5p
- hsa-miR-4263
- hsa-miR-6825-5p
- hsa-miR-3150a-3p
- hsa-miR-1343-5p
- hsa-miR-92a-2-5p
- hsa-miR-3175
- hsa-miR-627-3p
- hsa-miR-491-5p
- hsa-miR-3616-3p
- hsa-miR-335-5p
- hsa-miR-6763-5p
